# endometrial carcinoma

Organism: Mus musculus
Source: Alliance of Genome Resources disease annotations
Evidence codes: IEA electronic annotation

A endometrial cancer that is located in the tissue lining the uterus.

Associated genes (80):
- Apc (APC, WNT signaling pathway regulator): implicated via orthology, IEA based on APC (Hsa)
- Areg (amphiregulin): marker via orthology, IEA based on AREG (Hsa)
- Atp7b (ATPase, copper transporting, beta polypeptide): marker via orthology, IEA based on ATP7B (Hsa)
- Aurka (aurora kinase A): marker via orthology, IEA based on AURKA (Hsa)
- Aurkb (aurora kinase B): marker via orthology, IEA based on AURKB (Hsa)
- Birc5 (baculoviral IAP repeat-containing 5): marker via orthology, IEA based on BIRC5 (Hsa)
- Bmp4 (bone morphogenetic protein 4): marker via orthology, IEA based on BMP4 (Hsa)
- Braf (B-Raf proto-oncogene, serine/threonine kinase): implicated via orthology, IEA based on BRAF (Hsa)
- Bsg (basigin): marker via orthology, IEA based on BSG (Hsa)
- Ca9 (carbonic anhydrase 9): marker via orthology, IEA based on CA9 (Hsa)
- Ccnb1 (cyclin B1): marker via orthology, IEA based on CCNB1 (Hsa)
- Ccne1 (cyclin E1): marker via orthology, IEA based on CCNE1 (Hsa)
- Cd82 (CD82 antigen): marker via orthology, IEA based on CD82 (Hsa)
- Cdh1 (cadherin 1): marker via orthology, IEA based on CDH1 (Hsa)
- Cdh13 (cadherin 13): implicated via orthology, IEA based on CDH13 (Hsa)
- Cdk2 (cyclin dependent kinase 2): marker via orthology, IEA based on CDK2 (Hsa)
- Cdkn1b (cyclin dependent kinase inhibitor 1B): marker via orthology, IEA based on CDKN1B (Hsa)
- Chek2 (checkpoint kinase 2): implicated via orthology, IEA based on CHEK2 (Hsa)
- Ctnnb1 (catenin beta 1): implicated via orthology, IEA based on CTNNB1 (Hsa)
- Daxx (Fas death domain-associated protein): marker via orthology, IEA based on DAXX (Hsa)
- Dnmt1 (DNA methyltransferase 1): marker via orthology, IEA based on DNMT1 (Hsa)
- Dnmt3b (DNA methyltransferase 3B): marker via orthology, IEA based on DNMT3B (Hsa)
- Egfr (epidermal growth factor receptor): marker via orthology, IEA based on EGFR (Hsa)
- Eno2 (enolase 2, gamma neuronal): marker via orthology, IEA based on ENO2 (Hsa)
- Erap1 (endoplasmic reticulum aminopeptidase 1): marker via orthology, IEA based on ERAP1 (Hsa)
- Erbb2 (erb-b2 receptor tyrosine kinase 2): marker via orthology, IEA based on ERBB2 (Hsa)
- Erbb3 (erb-b2 receptor tyrosine kinase 3): marker via orthology, IEA based on ERBB3 (Hsa)
- Erbb4 (erb-b2 receptor tyrosine kinase 4): marker via orthology, IEA based on ERBB4 (Hsa)
- Esr1 (estrogen receptor 1 (alpha)): marker via orthology, IEA based on ESR1 (Hsa)
- Fgf7 (fibroblast growth factor 7): marker via orthology, IEA based on FGF7 (Hsa)
- Fgfr2 (fibroblast growth factor receptor 2): implicated via orthology, IEA based on FGFR2 (Hsa)
- Grb2 (growth factor receptor bound protein 2): marker via orthology, IEA based on GRB2 (Hsa)
- Gsk3b (glycogen synthase kinase 3 beta): marker via orthology, IEA based on GSK3B (Hsa)
- H19 (H19, imprinted maternally expressed transcript): marker via orthology, IEA based on H19 (Hsa)
- Hdac3 (histone deacetylase 3): marker via orthology, IEA based on HDAC3 (Hsa)
- Hras (Hras proto-oncogene, GTPase): marker via orthology, IEA based on HRAS (Hsa)
- Igfbp3 (insulin-like growth factor binding protein 3): marker via orthology, IEA based on IGFBP3 (Hsa)
- Inha (inhibin alpha): marker via orthology, IEA based on INHA (Hsa)
- Inhba (inhibin beta-A): marker via orthology, IEA based on INHBA (Hsa)
- Jun (Jun proto-oncogene, AP-1 transcription factor subunit): marker via orthology, IEA based on JUN (Hsa)
- Kdr (kinase insert domain protein receptor): marker via orthology, IEA based on KDR (Hsa)
- Kiss1 (KiSS-1 metastasis-suppressor): marker via orthology, IEA based on KISS1 (Hsa)
- Kras (Kras proto-oncogene, GTPase): implicated via orthology, IEA based on KRAS (Hsa)
- Lnpep (leucyl/cystinyl aminopeptidase): marker via orthology, IEA based on LNPEP (Hsa)
- Mapk1 (mitogen-activated protein kinase 1): marker via orthology, IEA based on MAPK1 (Hsa)
- Mapk3 (mitogen-activated protein kinase 3): marker via orthology, IEA based on MAPK3 (Hsa)
- Mir152 (microRNA 152): implicated via orthology, IEA based on MIR152 (Hsa)
- Mmp8 (matrix metallopeptidase 8): marker via orthology, IEA based on MMP8 (Hsa)
- Mmp9 (matrix metallopeptidase 9): marker via orthology, IEA based on MMP9 (Hsa)
- Msh3 (mutS homolog 3): implicated via orthology, IEA based on MSH3 (Hsa)
- Ncoa1 (nuclear receptor coactivator 1): marker via orthology, IEA based on NCOA1 (Hsa)
- Ncor2 (nuclear receptor co-repressor 2): marker via orthology, IEA based on NCOR2 (Hsa)
- Nkx2-1 (NK2 homeobox 1): implicated via orthology, IEA based on NKX2-1 (Hsa)
- Nos3 (nitric oxide synthase 3, endothelial cell): marker via orthology, IEA based on NOS3 (Hsa)
- Pdgfra (platelet derived growth factor receptor, alpha polypeptide): marker via orthology, IEA based on PDGFRA (Hsa)
- Pdgfrb (platelet derived growth factor receptor, beta polypeptide): marker via orthology, IEA based on PDGFRB (Hsa)
- Pik3r1 (phosphoinositide-3-kinase regulatory subunit 1): implicated via orthology, IEA based on PIK3R1 (Hsa)
- Pole (polymerase (DNA directed), epsilon): implicated via orthology, IEA based on POLE (Hsa)
- Prkca (protein kinase C, alpha): marker via orthology, IEA based on PRKCA (Hsa)
- Pten (phosphatase and tensin homolog): implicated via orthology, IEA based on PTEN (Hsa)
- Ptgs1 (prostaglandin-endoperoxide synthase 1): marker via orthology, IEA based on PTGS1 (Hsa)
- Ptk2 (PTK2 protein tyrosine kinase 2): marker via orthology, IEA based on PTK2 (Hsa)
- Rassf1 (Ras association (RalGDS/AF-6) domain family member 1): implicated via orthology, IEA based on RASSF1 (Hsa)
- Runx3 (runt related transcription factor 3): implicated via orthology, IEA based on RUNX3 (Hsa)
- Sfn (stratifin): marker via orthology, IEA based on SFN (Hsa)
- Smad4 (SMAD family member 4): marker via orthology, IEA based on SMAD4 (Hsa) | implicated via orthology, IEA based on SMAD4 (Hsa)
- Sparc (secreted acidic cysteine rich glycoprotein): implicated via orthology, IEA based on SPARC (Hsa)
- Spp1 (secreted phosphoprotein 1): implicated via orthology, IEA based on SPP1 (Hsa)
- St14 (suppression of tumorigenicity 14 (colon carcinoma)): marker via orthology, IEA based on ST14 (Hsa)
- Tes (testin LIM domain protein): marker via orthology, IEA based on TES (Hsa)
- Tesl1 (testin LIM domain protein like 1): marker via orthology, IEA based on TES (Hsa)
- Tff1 (trefoil factor 1): marker via orthology, IEA based on TFF1 (Hsa)
- Timp1 (tissue inhibitor of metalloproteinase 1): marker via orthology, IEA based on TIMP1 (Hsa)
- Timp2 (tissue inhibitor of metalloproteinase 2): marker via orthology, IEA based on TIMP2 (Hsa)
- Timp4 (tissue inhibitor of metalloproteinase 4): marker via orthology, IEA based on TIMP4 (Hsa)
- Trp53 (transformation related protein 53): implicated via orthology, IEA based on Tp53 (Rno) | marker via orthology, IEA based on TP53 (Hsa)
- Wif1 (Wnt inhibitory factor 1): marker via orthology, IEA based on WIF1 (Hsa)
- Wnt2 (WNT family member 2): marker via orthology, IEA based on WNT2 (Hsa)
- Wnt4 (WNT family member 4): marker via orthology, IEA based on WNT4 (Hsa)
- Wnt5a (WNT family member 5A): marker via orthology, IEA based on WNT5A (Hsa)

Further genes annotated to more specific terms (18):
- Tsg101 (tumor susceptibility gene 101)
- Cd55 (CD55 molecule, decay accelerating factor for complement)
- Axin2 (axin 2)
- Rrm2 (ribonucleotide reductase M2)
- Irf1 (interferon regulatory factor 1)
- Cd55b (CD55 molecule, decay accelerating factor for complement B)
- Arid1a (AT-rich interaction domain 1A)
- Tgfbr3 (transforming growth factor, beta receptor III)
- Angpt1 (angiopoietin 1)
- Foxo3 (forkhead box O3)
- Bet1l (Bet1 golgi vesicular membrane trafficking protein like)
- Gpx3 (glutathione peroxidase 3)
- Brca2 (breast cancer 2, early onset)
- Ptges (prostaglandin E synthase)
- Ebag9 (estrogen receptor-binding fragment-associated gene 9)
- Pdcd10 (programmed cell death 10)
- Angpt2 (angiopoietin 2)
- Sf3b1 (splicing factor 3b, subunit 1)

Identifier: DOID:2871
Synonyms: carcinoma of endometrium; carcinoma of the endometrium; endometrial carcinomas; endometrioid carcinoma of female reproductive system; endometrium carcinoma; endometrium carcinomas
Parent terms: is a endometrial cancer; is a carcinoma
Child terms with annotated genes: uterine corpus endometrial carcinoma (1); Endometrioid Carcinomas (24)
